Organism: Caenorhabditis elegans
Source: TFLink, small- and large-scale evidence

Targets (1445):
larp-5, unc-31, tufm-2, chmp-7, rpl-30, epg-8, adt-2, rpl-7A, lin-7, vdac-1, hrg-1, ras-1, misc-1, lst-5, xbp-1, pcp-1, fld-1, kvs-3, ran-1, akt-2, rab-5, gly-11, vps-45, lit-1, pcrg-1,
rme-4, clu-1, atf-6, xdh-1, jtr-1, nex-2, gst-42, sor-3, gex-3, col-2, ash-2, gtsf-1, ucr-1, vig-1, rab-3, oaz-1, rab-18, nap-1, nsf-1, epc-1, rfp-1, eif-1.A, atg-16.1, col-72, ima-1,
acl-6, akir-1, rcor-1, dpy-27, col-65, cas-1, tag-342, hsp-16.41, npp-19, ech-2, lim-8, sym-4, ufd-3, wts-1, glr-6, rpl-10a, eif-3.J, ptp-4A2, lon-3, SRP54, ari-1.4, acs-19, ddb-1, mrpl-12, dnj-29,
tbg-1, stau-1, ppm-1.H, nath-10, act-5, exos-8, spd-1, disl-2, ttll-4, lin-54, unc-76, ztf-17, lin-40, mans-3, dnc-1, par-5, ile-2, drr-2, mnk-1, cash-1, unc-26, mrpl-49, nfki-1, unc-52, col-185,
rga-8, ltd-1, wrb-1, pms-2, smu-2, sec-15, cyn-1, egg-5, rpac-19, dhhc-14, arx-7, lsy-13, pab-2, gsp-2, spd-5, cnp-3, rab-11.1, ipla-3, lep-2, sql-1, nhr-88, tftc-1, pbs-1, acy-1, gcy-35,
ubh-4, scyl-1, rpb-11, ksr-2, snx-13, sms-2, tnt-2, vps-60, ttr-48, cup-2, cest-4, mig-38, rps-19, cpsf-1, wdr-46, sqv-3, clec-265, rbm-12, rps-23, ptrn-1, cyc-1, shpk-1, grld-1, thoc-5, cct-7,
pix-1, cdl-1, alh-13, vps-32.1, ceh-38, uba-5, folt-1, cyc-2.1, hlh-30, bet-2, eat-6, memb-1, tbc-20, ncs-5, sec-61.A, npp-6, snpc-3.4, alg-2, cyk-4, dhs-11, lsm-1, eif-3.B, smg-8, spr-2, mct-5,
swsn-3, peb-1, ugt-14, glrx-10, ppm-1.A, sfxn-1.5, sys-1, eas-1, vps-51, fbxb-85, dlc-1, sec-22, pbrm-1, vha-13, rps-20, ccdc-47, nape-1, pbs-2, enu-3.1, mrck-1, npp-14, pqn-71, rsp-2, kup-1, ugtp-1,
algn-5, kin-1, rheb-1, emre-1, dpy-23, ppfr-1, acin-1, dnsn-1, cap-2, cpi-1, cel-1, mdh-2, zipt-11, hpo-9, ipla-6, cct-6, bath-36, timm-17B.1, eif-2beta, zip-3, lsy-2, sdz-35, cts-1, abhd-3.2, rpl-23,
rps-5, nhr-66, lmd-1, pqn-20, vha-1, vha-11, spp-13, eif-3.I, hpo-18, dnj-28, bag-1, sec-61.G, pdhk-2, clh-4, taf-4, rps-3A, fkh-7, dpf-3, crh-2, ekl-1, clsp-1, madf-6, haf-3, cest-27, edc-4,
ndk-1, coh-1, snx-3, rps-27A, twk-5, tag-266, vps-26, cebp-2, sir-2.2, hsp-1, txdc-9, hrpa-1, pde-12, rsu-1, farl-11, ftn-1, srz-62, pghm-1, emr-1, act-1, tufm-1, unc-108, czw-1, atp-5, gbf-1,
chch-3, unc-23, sip-1, tag-325, copg-1, gtbp-1, chaf-2, smc-5, mbf-1, pas-5, mrpl-50, rpl-39, mrp-3, mlt-7, srh-16, ubql-1, hxk-2, atfs-1, epg-6, flp-28, mics-1, pak-2, baf-1, par-2, syf-2,
ran-5, cox-4, ogdh-2, act-3, cdk-8, ttr-45, apb-1, dif-1, lem-2, ugt-49, ergi-3, rpl-14, rpb-3, rbm-25, asd-2, cct-5, zip-2, fust-1, rfc-4, pccb-1, hmit-1.1, smgl-2, aco-2, ptr-14, hlh-11,
rps-4, mrpl-55, sar-1, hmg-1.2, csn-1, ppw-1, mboa-2, gpa-1, mig-5, cct-1, lips-3, cec-5, mrt-2, snb-1, rilp-1, ddx-17, uggt-1, tmed-3, rpn-3, ccz-1, rga-1, ego-2, hsp-110, ufd-1, cest-25,
emb-5, sqd-1, gid-8, hinf-1, aip-1, srh-76, chk-1, pdp-1, ddx-23, ftt-2, paa-1, clec-53, rpn-5, dnj-11, gst-1, xpo-2, seip-1, nhr-142, cnt-1, ajm-1, tyms-1, pro-1, nos-3, vps-2, ugt-64,
hpr-9, nhr-68, cpt-2, dhs-8, dpy-11, rack-1, cgt-3, hsp-90, rsd-3, sdc-2, daf-14, nas-10, natc-1, nhr-203, eif-3.C, lipl-5, aakg-5, prp-8, vhp-1, nuaf-3, lin-36, mdt-6, ostf-4, dld-1, unc-60,
agef-1, rps-14, tir-1, nhr-17, nhr-57, otub-1, hrpf-1, atp-2, spc-1, spds-1, ubc-25, aco-1, prcc-1, twf-2, ins-37, nduf-6, unc-37, rps-15A, lrk-1, lin-14, tub-2, hcp-6, cox-5B, crt-1, tba-7,
tmed-10, cyn-12, nhr-135, thoc-7, hum-8, gasr-8, tos-1, rsr-1, nxf-1, aps-1, npp-13, ufbp-1, zyg-11, rps-12, vha-12, tmbi-4, pmp-2, acox-1.1, snrp-40.1, gstk-1, ubl-5, pinn-1, crh-1, epg-7, cdc-6,
taap-1, erh-1, spe-48, srpa-68, nas-36, ech-1.2, din-1, attf-3, nas-4, nduf-2.2, ippk-1, srr-10, scc-1, mif-4, slrp-1, oatr-1, sir-2.1, stam-1, wdr-5.2, plk-2, coel-1, pafo-1, dhs-13, gmeb-1, pabp-2,
clh-5, rpa-2, rad-54.L2, dnj-19, mcm-7, chc-1, wve-1, gpc-2, tofu-1, cri-2, pept-1, copb-2, gbh-1, nra-2, pqn-70, simr-1, lin-9, abce-1, cdo-1, rpn-11, slc-25A42, ymel-1, aars-2, cdd-1, pph-4.1,
unc-112, klf-1, aars-1, eel-1, ima-2, dpy-30, pig-1, zwl-1, rgs-5, pola-1, mca-2, rbm-39, sdc-1, mtx-1, nola-3, pigm-1, figl-1, vwa-8, ile-1, mpdu-1, phf-14, dvc-1, zip-9, maph-1.1, skn-1,
tomm-20, math-33, smr-1, set-16, tasp-1, unc-33, rad-51, gld-3, C51G7.1, pho-9, tsn-1, epg-4, malt-1, slc-9B.2, mai-1, hsp-3, sri-5, rfip-1, daf-16, imb-2, ant-1.1, mrps-17, col-94, enu-3.2, nifk-1,
aat-3, hmg-6, rbpl-1, cbp-1, fshr-1, puf-9, trap-2, mdl-1, orc-1, ints-5, nol-58, hpo-34, gck-1, mdt-8, tre-1, hmg-11, rpl-35A, rps-8, dcn-1, eif-3.E, lgg-3, asg-2, fat-3, ubq-2, mel-28,
lmtr-3, flap-1, mab-10, elo-6, nrde-2, pha-4, osta-3, praf-3, ruvb-2, usp-39, rbg-2, mes-2, iff-2, nasp-2, eif-2Bbeta, eef-2, atg-9, attf-2, frg-1, san-1, agt-2, acdh-1, smc-4, lin-29, taf-11.3,
daf-22, ucr-2.1, clec-57, clec-126, idhg-1, rbm-3.2, etr-1, sop-2, set-2, taf-8, drap-1, acs-2, mcd-1, rde-3, plp-2, aqp-9, idha-1, syx-5, mbk-1, spcs-2, symk-1, zip-12, nurf-1, npp-8, sym-3,
dhhc-9, snr-3, rbm-3.1, tent-5, sec-24.1, pqn-87, dbt-1, rpl-8, mek-5, ztf-8, vrp-1, rde-8, cgp-1, dcp-66, akap-17A, alg-5, mrp-2, htz-1, dnj-22, cnnm-2, ddx-15, let-70, rps-29, mrps-7, rgef-1,
eif-2Bgamma, mpk-2, acy-3, nuo-2, vha-8, jmjd-4, sto-4, cmk-1, npp-12, mars-1, nstp-6, capg-1, ceclc-4, cacn-1, nprt-1, nlt-1, fce-2, ekl-5, npp-20, rsp-6, klp-19, reps-1, ugt-20, rpl-15, unc-62,
pud-3, abcf-3, pfd-6, rpl-18, rpb-8, pdi-6, mbk-2, sma-10, scpl-3, daf-31, fbxc-29, mrpl-45, psf-1, nuo-1, top-2, nol-14, prp-19, epg-5, cyp-37B1, inf-1, cnb-1, csb-1, prk-2, fbxb-72, nspc-17,
cdk-7, tbb-1, miz-1, set-21, alh-1, perm-3, alg-1, lin-46, hrpu-1, rpl-6, hpr-17, myrf-1, nrde-4, cpf-2, che-6, his-3, dlk-1, clec-150, wht-3, spk-1, atx-2, vps-25, ufd-2, efl-1, cal-7,
rsp-1, paqr-1, bcat-1, mrpl-17, mut-15, wip-1, hmgs-1, rps-6, trm-2A, ska-3, rpl-23A.2, tpk-1, mrpl-35, hsp-6, algn-6, asp-12, erm-1, cul-3, ubxn-3, trpp-10, ani-1, cfim-1, eef-1G, fahd-1, gst-27,
phm-2, eor-2, lec-1, gcst-1, lec-2, zip-4, rpl-34, vha-15, rab-14, cyn-7, amt-4, prx-11, aakb-2, chp-1, ahcy-1, lin-35, vha-19, spat-3, tin-9.2, lpd-7, vpr-1, wwp-1, sma-3, rps-28, rps-27,
calf-1, prmt-5, suco-1, pdr-1, spas-1, his-1, let-630, kbp-4, set-4, atg-18, teg-1, pqn-51, sftb-1, hif-1, nhx-5, rpb-7, rpl-3, pqn-59, marc-2, rad-54.L, tram-1, cdc-48.1, rpl-4, rbr-2, cyn-10,
ify-1, ceh-99, fipr-17, cup-14, fbxc-19, lin-49, pbs-7, tbcd-1, copa-1, rpl-17, lpd-9, rde-12, romo-1, skpt-1, nars-1, glo-4, ucp-4, mppb-1, sld-2, ikke-1, nhr-97, exoc-7, pab-1, vha-10, ife-3,
chst-1, rpl-32, panl-3, fbxa-3, kel-8, ipla-1, mmaa-1, nhr-40, prpf-4, ska-1, dpm-3, nol-10, ift-81, nbet-1, enpl-1, ccch-1, xpo-3, knl-3, tlf-1, wrm-1, copz-1, ego-1, sur-2, clpp-1, pid-3,
rbg-3, rpt-4, unc-115, impt-1, rps-16, lsm-7, imp-3, lfe-2, spat-1, sma-9, fkb-6, mxl-3, unc-94, mtr-4, tag-151, coq-3, sec-61.B, rps-17, sdha-1, pdi-3, ucr-2.2, asb-2, rpl-36A, hgo-1, bre-4,
rbm-26, mekk-3, nfyc-1, lin-13, act-2, unc-11, pcf-11, pck-2, cct-8, zfp-1, spe-46, wdr-23, ceclc-5, npp-22, madf-9, ire-1, otub-2, ech-5, tlk-1, fau-1, lec-6, fbxb-58, wapl-1, rpl-35, duxl-1,
agl-1, mcm-4, smcr-8, his-24, ruvb-1, ogt-1, swsn-6, nhr-85, let-721, npp-9, nhr-80, ifbp-1, nid-1, ipla-2, smd-1, tag-244, ubc-3, mcm-10, myrf-2, glp-4, alh-12, selt-1.1, rps-7, eat-16, srm-3,
sup-35, tag-281, dot-1.1, epg-9, lst-4, ints-4, smc-3, suox-1, exos-4.1, lin-66, mtrr-1, trr-1, sgt-1, rpl-31, rars-1, apm-1, sec-16A.2, hst-2, swp-1, ccr-4, fkb-5, tag-294, mcm-2, apa-2, aka-1,
cls-2, lin-23, srz-97, ceh-39, frm-4, cyn-3, nhr-114, nhr-256, nhr-119, rae-1, elo-1, gss-1, clec-169, dhs-2, npp-18, har-1, rnh-2, lin-56, npp-7, cyp-25A4, icd-1, dlat-1, pos-1, ubc-6, nucb-1,
cul-4, vps-4, rpl-22, srh-89, phip-1, rps-26, exc-15, snx-1, cye-1, sas-4, nhr-35, egl-44, lgg-1, pcn-1, gsy-1, lin-53, taf-12, pnk-1, metl-1, C51G7.5, dao-5, gcy-11, mboa-7, trap-3, eef-1B.2,
rsl-24D1, mrpl-28, mafr-1, ears-2, rpl-7, ctsa-1.2, dli-1, pfs-2, daf-15, ttc-7, ags-3, aagr-2, riok-2, nhl-2, met-1, rbc-2, fkb-1, ekl-4, sly-1, pde-6, tag-280, gsa-1, gpap-1, hda-6, rps-10,
clic-1, nhr-255, eef-1A.1, wee-1.3, abcf-2, hsp-16.2, dhhc-7, tmem-131, try-10, ntl-2.1, chil-24, polh-1, mans-1, arid-1, mtcu-2, cox-6B, nmat-2, rpl-24, gly-9, ahsa-1, ldh-1, ppk-3, git-1, sem-5, mrps-16,
sec-3, unc-14, coa-3, gpa-7, sel-10, hrpu-2, lis-1, syd-2, rps-21, mdt-19, zen-4, ubr-5, znf-207, tba-2, fil-2, srd-44, pdi-2, ccf-1, klc-1, cyn-5, ppm-1.D, cebp-1, tatn-1, ctf-4, aps-3,
ilys-5, fbxa-134, rpl-18A, rom-5, rps-2, nhr-58, spp-3, hcp-3, bckd-1B, mrps-31, rsp-7, npp-3, mpc-2, atad-3, rps-24, trm-1, arrd-19, ztf-27, unc-50, vps-37, phb-2, mrpl-40, cdk-9, hsp-60, tctn-1,
mab-3, rsp-5, rbm-7, arp-11, clec-78, mak-2, rme-1, btf-1, mep-1, vps-28, rpi-2, tiar-2, elt-2, rpl-37A, gst-9, nfm-1, pqn-27, ttx-7, nhr-49, ifet-1, tag-267, lir-2, rpn-12, pqn-21, unc-84,
atp-1, sptf-2, ndx-6, pash-1, mel-46, mai-2, madf-2, idh-2, frm-10, egl-45, imb-3, cox-6A, ttr-37, mev-1, ubxn-6, dpy-5, pxd-1, nol-56, coq-1, tag-353, mlcd-1, lnp-1, btbd-10, pdi-1, cey-1,
zfp-3, jhdm-1, nduf-9, sna-2, evl-14, lido-7, lec-10, tim-1, cox-6C, ocrl-1, adss-1, hpo-32, hat-1, gcy-33, atg9, unc-69, egl-30, lsm-6, ccar-1, mtm-3, cJTB-like, supr-1, nfya-1, mrpl-15, rsp-8,
larp-1, cpz-1, cyp-13A2, nxt-1, pgph-3, ssup-72, mrpl-23, dnj-10, srh-2, lev-9, maa-1, smu-1, mib-1, bbs-9, pqn-41, ifg-1, lin-59, col-20, lig-4, epn-1, hda-11, cpg-1, set-26, cav-2, cyp-34A9,
dnj-13, icd-2, unc-16, cnk-1, ints-2, dhs-9, rpl-11.2, nipi-3, zipt-9, rpl-36, ife-2, adr-1, rps-9, pqn-39, mog-4, rps-18, rpl-19, spat-2, spsb-1, jun-1, rpt-2, hxk-3, bus-12, cyn-4, hut-1,
snr-4, hex-3, mom-1, fcd-2, hpo-29, aqp-10, lmn-1, rps-3, ttr-41, snf-5, mdf-2, hel-1, nhr-47, erfa-3, lin-28, bmy-1, usp-48, vps-39, ain-1, rpl-28, sas-6, sma-2, ckc-1, imb-1, lpd-2,
lst-6, mex-1, immt-1, tag-65, fat-6, mef-2, kin-14, pbs-3, mog-3, ins-12, dhs-25, sucl-1, rib-2, mel-26, ntl-11, his-48, eif-6, emb-1, marc-6, ril-2, unc-43, pcmd-1, sph-1, mpz-3, oac-14,
dad-1, mth-2, rocf-1, hsr-9, smo-1, sre-23, erp-44.1, sop-3, vbh-1, lbp-4, ndc-80, hst-6, tag-340, Y74C10AM.1, sco-1, ubc-9, ins-39, hyls-1, snr-1, atf-2, cdk-11.2, tmem-107, cept-1, rga-2, dnj-9,
riok-1, fbxa-90, mrps-21, jmjd-1.2, usp-3, micu-1, uev-1, plrg-1, unc-40, rpn-9, tbc-14, immp-1, ppgn-1, sti-1, mcrs-1, eef-1B.1, gst-43, ppm-2, tsp-21, cdc-14, mrpl-47, tsp-12, hmg-1.1, rpl-29, atf-7,
his-4, lron-10, wah-1, snt-2, cdk-5, pcaf-1, kin-20, unc-85, gcn-1, abtm-1, hrpk-1, dsl-5, rbd-1, dnj-14, crn-1, aps-2, col-145, dnc-3, serp-1.1, rbg-1, ddp-1, grk-1, eri-5, col-124, trap-4,
usp-14, lin-42, vps-36, vha-18, urm-1, rde-2, rpt-1, uba-1, fntb-1, bckd-1A, ubxn-2, rpl-38, smg-2, his-2, timm-23, fipp-1, mml-1, vha-16, glit-1, gmps-1, pkg-2, pkc-3, imp-2, acer-1, idhb-1,
kgb-1, cku-80, nhr-104, cids-2, lin-15B, zip-1, ipla-7, rpsa-1, bath-42, haf-6, chd-1, kin-29, vnut-1, cox-5A, dnj-12, zmp-6, pfd-1, ztf-7, cgh-1, gfi-3, ceh-20, amph-1, nhr-79, fib-1, rpl-13,
rsp-3, mrg-1, rpl-21, mdt-1.2, rps-15, lin-5, chd-7, pfd-3, rab-7, ltah-1.2, alh-9, snr-2, eor-1, rpl-12, kel-3, npr-23, hmg-20, tax-6, scc-2, rpl-9, cept-2, ttc-17, lin-52, rad-23, suf-1,
cdt-1, rpl-41.2, trpp-9, atf-4, exo-1, brc-1, ttc-4, tap-1, mdf-1, ubc-12, mab-7, elb-1, oga-1, pas-4, trap-1, hpo-15, try-3, cbp-3, copd-1, lgg-2

Transcription factor: xrn-2 (5'-3' exoribonuclease 2 homolog)
